Organism: Homo sapiens
Source: Harmonizome dataset PFOCR Pathway Figure Associations 2024
Set type: pathway
Association: protein-pathway associations extracted from figures in published literature
Measurement: association by literature curation

Genes (17):
- ADIPOQ (adiponectin, C1Q and collagen domain containing)
- APOC2 (apolipoprotein C2)
- APOC3 (apolipoprotein C3)
- APOE (apolipoprotein E)
- CD36 (CD36 molecule (CD36 blood group))
- DGAT2 (diacylglycerol O-acyltransferase 2)
- EHHADH (enoyl-CoA hydratase and 3-hydroxyacyl CoA dehydrogenase)
- FABP4 (fatty acid binding protein 4)
- FAS (Fas cell surface death receptor)
- HMGCS2 (3-hydroxy-3-methylglutaryl-CoA synthase 2)
- LPL (lipoprotein lipase)
- MOGAT1 (monoacylglycerol O-acyltransferase 1)
- MTTP (microsomal triglyceride transfer protein)
- PPARA (peroxisome proliferator activated receptor alpha)
- SLC27A1 (solute carrier family 27 member 1)
- TFEB (transcription factor EB)
- TG (thyroglobulin)

Set: PMC11351628__F1
PPAR targets and contributing factors in MASLD/MASH (Pathway Figure Optical Character Recognition, )
Study: PMC11351628
Link: https://pfocr.wikipathways.org/figures/PMC11351628__F1.html
